Organism: Bos taurus
Source: Gene Ontology annotations
Aspect: molecular function
Evidence codes: IEA electronic annotation

Genes annotated directly: enables, IEA (12):
- AARS1 (alanyl-tRNA synthetase 1)
- AARSD1 (alanyl-tRNA synthetase domain containing 1)
- DTD1
- DTD2
- E1BF78
- IARS1 (isoleucyl-tRNA synthetase 1)
- IARS2 (isoleucyl-tRNA synthetase 2, mitochondrial)
- LARS1 (leucyl-tRNA synthetase 1)
- LARS2 (leucyl-tRNA synthetase 2, mitochondrial)
- PRORSD1 (prdX-deacylase domain-containing protein 1)
- VARS1 (valyl-tRNA synthetase 1)
- VARS2 (valyl-tRNA synthetase 2, mitochondrial)

GO term: aminoacyl-tRNA deacylase activity
The hydrolysis of an incorrectly aminoacylated tRNA.
Identifier: GO:0002161
Synonyms: aminoacyl-tRNA editing activity
Parent terms: is a carboxylic ester hydrolase activity; is a catalytic activity, acting on a tRNA; is a deacylase activity
Child terms with annotated genes: Ser-tRNA(Ala) deacylase activity (3); D-aminoacyl-tRNA deacylase activity (3); Gly-tRNA(Ala) deacylase activity (1); Ala-tRNA(Thr) deacylase activity (2)
